# abnormal intraepithelial t cell number

Organism: Mus musculus (genes given as human orthologs)
Source: Harmonizome dataset MPO Gene-Phenotype Associations
Set type: phenotype
Association: gene-phenotype associations from phenotyping studies of knockout mice
Measurement: association by various assays depending on phenotype

reduced number of T cell present in columnar epithelia such as in the gastrointestinal tract; intraepithelial T cells often have distinct developmental pathways and activation requirements (Mammalian Phenotype Ontology, MP_0008895)

Genes (15):
- ABCB1 (ATP binding cassette subfamily B member 1)
- B2M (beta-2-microglobulin)
- CCL25 (C-C motif chemokine ligand 25)
- CCR10 (C-C motif chemokine receptor 10)
- CCR6 (C-C motif chemokine receptor 6)
- CCR9 (C-C motif chemokine receptor 9)
- CD247 (CD247 molecule)
- IKZF1 (IKAROS family zinc finger 1)
- IL15 (interleukin 15)
- IL15RA (interleukin 15 receptor subunit alpha)
- IL2RG (interleukin 2 receptor subunit gamma)
- LCK (LCK proto-oncogene, Src family tyrosine kinase)
- PIGR (polymeric immunoglobulin receptor)
- PTPRC (protein tyrosine phosphatase receptor type C)
- RC3H1 (ring finger and CCCH-type domains 1)

Link: http://www.informatics.jax.org/searches/Phat.cgi?id=MP:0008895
